synaptic transmission, cholinergic (GO:0007271)
Drosophila melanogaster, FlyEnrichr library GO Biological Process 2018

Set type: genes annotated to a Gene Ontology biological process

Genes (9):
nAChRalpha7, nAChRalpha6, nAChRbeta3, nAChRalpha2, RIC-3, nAChRbeta2, CG1909, nAChRalpha1, nAChRbeta1
